Organism: Homo sapiens
Source: Harmonizome dataset CCLE Cell Line Proteomics
Set type: cell line
Association: gene-cell line associations by differential expression of genes across cell lines
Measurement: protein expression by mass spectrometry

Genes (333):
GINS2, FAM133A, C1orf52, COMMD8, SDHD, CEND1, RPL26L1, PLEC, PPP2R2D, TIMP1, HOOK1, FAM111A, RELA, OSBPL11, PHF14, RAB35, NECAP1, WDFY2, TCHH, PPP1R35, ABHD17B, GPR108, MME, OCRL, MANEAL,
SMIM20, BTAF1, LIX1L, HLA-DPA1, UBA6, CENPV, TUBB2A, PIK3CD, LGALS9C, CCS, RGS3, PRR14L, NCDN, SLC41A3, SELENOK, OSBP2, PPP2R1B, FADS3, FOXK2, COLGALT2, STC1, TBC1D2B, PLAAT3, LAMA3, PRKAB2,
DDX19B, SHROOM2, SLC12A2, PLAT, ADGRF1, ELAVL1, PRP4K, DGCR6L, GGACT, COA1, ZDHHC2, PAN2, METAP1, VAMP5, PHF3, CPT2, FADD, SLIT1, HELZ2, FAM168A, SEC11C, FXR2, TCEANC2, FYRD1, CYC1,
EPN1, SELENOO, YIPF5, JMJD8, SLC25A26, STAT1, NME7, CAMKK2, PPP1R15B, ASNS, ITGB1, DPYSL2, PDS5A, UBTD1, SGCD, BAZ1A, WASF1, PXN, MID2, RABL2B, FBXO45, PLK1, CCDC134, CT45A1, FAM221A,
CLDN4, SEMA3A, RBM8A, ATP8A1, RLIG1, IK, ATP23, MTAP, ULK1, GATA2, SFR1, PCYT2, ZBTB24, RTN4R, CBFB, MAP3K11, CUEDC2, HECTD4, GBA1LP, SNX9, FMN1, CHMP5, FCHO2, SYK, ACAD9,
TEPSIN, VAV1, SERPINB4, SNW1, DUSP3, NABP2, MRPS18A, YIPF4, PPIA, NDUFA7, DCAF16, NUP160, LTO1, SLC25A21, SACK1B, BECN1, UTP3, PPP3CC, UBE2T, KPNB1, FAM133B, TNIP2, TNFAIP3, LRPPRC, ZNF512,
CLCC1, TOMM40L, SCRN2, SH3BP5L, HSPA5, RAB11B, DCTD, TFEB, ATP11B, CRK, SNRPE, TNFRSF10D, KDM3B, ARID2, RFX7, OSBPL1A, MPDZ, B4GALNT1, MAP3K5, EIF3F, P3H3, GAPDH, MMACHC, TSLIG1, RTKN,
LAMP1, PANX2, DECR1, GSTP1, TMTC3, SP140L, ATP5F1C, VAPA, PRKACB, C1QBP, ANXA2, RPS19, YOD1, PIK3C2A, TMEM248, RBM17, SPN, LRATD2, SGSH, HCRTR1, MAT2A, FHL3, IFT54, DCBLD1, COPS6,
ARL2BP, HIVEP1, CDC42, ZNF22, PARS2, TAP1, EIF3D, FCF1, DDX4, MRTO4, GRK2, BICDL2, CTHRC1, HYI, CDS1, FSCN1, TRPC4, PTTG1, FREM2, SPARC, SMN1, PUS3, SEC14L2, ATP9B, TGFBRAP1,
ESYT2, RBM12, ALDOC, RUBCN, PRKAR1B, NAXE, MYOF, GRK6, CEP44, CALCOCO1, GBP3, DNM2, ALDH7A1, SEC31A, TESC, DR1, ZFYVE26, CLEC16A, AKAP17A, STRN3, RSBN1, MAPKAPK3, TMEM231, UBASH3B, RABEP1,
SETDB1, VPS13D, APOO, CHAF1B, SP4, EFCAB14, SCAF11, CLASP1, ACTG1, GALNT11, GMDS, ARHGAP8, COL6A2, APOH, CD14, HMGCL, VARS1, ZNF217, IRF6, DDX41, ZMIZ1, MRPL44, NUDT4, PPIC, NAA40,
TJAP1, TONSL, CERT1, GALNT14, GSK3B, ZW10, CGREF1, XYLB, RBM6, RAB3GAP2, RNLS, RBM27, MERTK, KLC2, HECA, NUDT5, LMAN2, RTF2, LIN37, SHROOM1, CPQ, DUSP4, PHLDB1, NPM1, RBM10,
GALNT12, RAB3IL1, HAX1, CDH6, ZNF408, POLR3A, PDZK1, CUX1, ACTR5, NUDCD3, IDI1, GPN1, SYNGAP1, HSD17B12, WDR55, PROSER2, MIER1, FN3K, RMI2, SLC31A1, ARPC5, DIAPH3, IFT140, MAP1LC3B2, SLC3A2,
RNASET2, BCORL1, RNF185, PSMD10, LTV1, IKBKG, DAP, CDK19

Gene list: A549_LUNG
Lung Adenocarcinoma cell line (Cancer Cell Line Encyclopedia)
Link: https://depmap.org/portal/cell_line/A549_LUNG
